microRNA set: endothelin receptor signaling pathway involved in heart process (GO:0086101)
Species: Mus musculus
Database: miEAA, GO Annotations indirect mature

microRNAs (14):
mmu-miR-105 mmu-miR-124-3p mmu-miR-133a-3p mmu-miR-1933-3p mmu-miR-1a-3p mmu-miR-301b-3p mmu-miR-3074-2-3p mmu-miR-324-3p mmu-miR-330-5p mmu-miR-340-5p mmu-miR-431-5p mmu-miR-669e-5p mmu-miR-677-5p mmu-miR-706
